# RZZ complex

Organism: Arabidopsis thaliana
Source: Gene Ontology annotations
Aspect: cellular component
Evidence codes: IBA biological aspect of ancestor

A kinetochore component required for both meiotic and mitotic spindle assembly checkpoints.

Genes annotated directly (1):
- ATZW10 (centromere/kinetochore protein, putative (ZW10)): part of, IBA

Identifier: GO:1990423
Synonyms: Rod-Zwilch-Zw10 complex
Parent terms: is a protein-containing complex; part of kinetochore
